Gene list: TG(22:4(7Z,10Z,13Z,16Z)/24:0/18:3(9Z,12Z,15Z))
Species: Homo sapiens
Database: Harmonizome dataset HMDB Metabolites of Enzymes
Link: http://www.hmdb.ca/metabolites/HMDB54696
Set type: metabolite
Association: protein-metabolite associations by manual literature curation
Measurement: association by literature curation

Genes (34):
MOGAT3, PNLIPRP2, APOA5, CPT1A, PNLIP, PNLIPRP1, APOC3, DGAT2, MOGAT1, CEL, LIPA, APOA1, LIPF, PNPLA4, APOB, DGAT1, LIPG, LPL, APOA4, MTTP, CETP, P4HB, MGLL, CES1, PNPLA3,
CPT2, PLB1, SLC27A1, MOGAT2, LIPE, CPT1B, APOE, CD36, LIPC
